GO term: nuclear progesterone receptor binding
Species: Mus musculus
Database: Gene Ontology annotations
Description: Binding to a nuclear progesterone receptor.
Identifier: GO:0033142
Parent terms: is a nuclear receptor binding
Aspect: molecular function
Evidence codes: ISO sequence orthology; ISS sequence or structural similarity

Genes annotated directly (2):
- Trerf1 (transcriptional regulating factor 1): enables, ISO
- Prmt2 (protein arginine N-methyltransferase 2): enables, ISS; ISO
